Set: Cerebellar astrocytoma childhood
Species: Homo sapiens
Database: Enrichr library Rare Diseases AutoRIF Gene Lists
Set type: genes associated with a disease
Resource: https://amp.pharm.mssm.edu/geneshot/

Genes (50):
POLE, PCNA, CASP8, TIMP2, GFAP, CD4, IQGAP1, CDKN1A, FAP, AFP, SOCS3, PTPN11, HLA-DQB1, CDK4, FCER1G, AGL, MKI67, ICAM1, H3-3A, NTRK2, MSN, LGALS3, FASLG, CDKN2A, APC,
HLA-DPB1, CD36, NF1, GAL, CASP3, PTEN, EGFR, CRK, HLA-DPA1, CEACAM5, SMARCB1, WT1, TIMP1, FGFR1, MSC, CASP9, A2M, MDM2, NOTCH2, BRAF, CD44, FAS, TP53, PDGFRA, PTGS2
